Disease: SKIN/HAIR/EYE PIGMENTATION, VARIATION IN, 2
Species: Homo sapiens
Database: Rat Genome Database disease ontology annotations
Description: This pigment variation is a phenotype predominantly characterized by red hair and fair skin.
Identifier: DOID:9003838
Synonyms: BLOND HAIR/FAIR SKIN; HAIR COLOR 2; HCL2; RED HAIR COLOR; RHA; RHC
Parent terms: is a pigmentation disease; is a Skin Abnormalities
Evidence codes: IAGP association of genotype and phenotype

Genes annotated directly (1):
- MC1R (melanocortin 1 receptor): IAGP from OMIM; IAGP from ClinVar PMID:10631149; IAGP from ClinVar PMID:11030758; 5 more
